amino acid:proton symporter activity
Gallus gallus, Gene Ontology annotations

Enables the transfer of a solute or solutes from one side of a membrane to the other according to the reaction: amino acid(out) + H+(out) = amino acid(in) + H+(in).

Identifier: GO:0005280
Synonyms: hydrogen:amino acid symporter activity
Parent terms: is a amino acid:monoatomic cation symporter activity; is a solute:proton symporter activity
Aspect: molecular function
Evidence codes: IEA electronic annotation

Genes annotated directly (1):
- SLC25A22 (solute carrier family 25 member 22): enables, IEA
